Organism: Homo sapiens
Source: miEAA, NPInter mature

microRNAs (19):
hsa-miR-3173-3p, hsa-miR-4274, hsa-miR-4322, hsa-miR-4265, hsa-miR-421, hsa-miR-195-3p, hsa-miR-1225-3p, hsa-miR-661, hsa-miR-377-3p, hsa-miR-103b, hsa-miR-16-1-3p, hsa-miR-330-3p, hsa-miR-4318, hsa-miR-31-3p, hsa-miR-15a-3p, hsa-miR-4296, hsa-miR-2278, hsa-miR-335-3p, hsa-miR-497-3p

microRNA set: SDS
